# AAGGUAA

Organism: Homo sapiens
Source: miEAA, miRBase Seed family mature

microRNAs (4):
hsa-miR-570-5p hsa-miR-548ba hsa-miR-548ag hsa-miR-548ai
